Organism: Homo sapiens
Source: Probes & Drugs

Targets (31):
- ADRB2 (adrenoceptor beta 2): cellular pActivity 5.03
- SCN5A (sodium voltage-gated channel alpha subunit 5): biochemical pActivity 5.96
- ADRA1B (adrenoceptor alpha 1B): cellular pActivity 5.04
- HTR1B (5-hydroxytryptamine receptor 1B): cellular pActivity 5.03
- DRD1 (dopamine receptor D1): biochemical pActivity 7.77; cellular pActivity 7.58
- HTR7 (5-hydroxytryptamine receptor 7): cellular pActivity 5.11
- HTR1E (5-hydroxytryptamine receptor 1E): cellular pActivity 5.01
- HTR2B (5-hydroxytryptamine receptor 2B): cellular pActivity 5.39
- DRD3 (dopamine receptor D3): biochemical pActivity 5.1
- HRH2 (histamine receptor H2): cellular pActivity 5.1
- HTR6 (5-hydroxytryptamine receptor 6): cellular pActivity 5.09
- DRD4 (dopamine receptor D4): cellular pActivity 5.35
- ADRA2A (adrenoceptor alpha 2A): cellular pActivity 5.47
- KCNH2 (potassium voltage-gated channel subfamily H member 2): biochemical pActivity 4.92
- CHRM2 (cholinergic receptor muscarinic 2): cellular pActivity 5.11
- OPRK1 (opioid receptor kappa 1): biochemical pActivity 5.51
- CHRM1 (cholinergic receptor muscarinic 1): biochemical pActivity 5.31; cellular pActivity 5.06
- HTR3A (5-hydroxytryptamine receptor 3A): cellular pActivity 5.1
- DRD5 (dopamine receptor D5): biochemical pActivity 8.32; cellular pActivity 7.42
- DRD2 (dopamine receptor D2): cellular pActivity 5.08
- SIGMAR1 (sigma receptor chaperone 1): biochemical pActivity 5.09
- OPRM1 (opioid receptor mu 1): cellular pActivity 5.09
- HRH1 (histamine receptor H1): biochemical pActivity 5.34
- HTR1A (5-hydroxytryptamine receptor 1A): cellular pActivity 5.92
- HTR1D (5-hydroxytryptamine receptor 1D): cellular pActivity 5.03
- HTR2A (5-hydroxytryptamine receptor 2A): biochemical pActivity 5.31
- CNR1 (cannabinoid receptor 1): biochemical pActivity 5.68
- ADRB1 (adrenoceptor beta 1): cellular pActivity 5.12
- ADRA1A (adrenoceptor alpha 1A): biochemical pActivity 5.47
- SLC6A3 (solute carrier family 6 member 3): cellular pActivity 5.08
- HTR4 (5-hydroxytryptamine receptor 4): cellular pActivity 5.04

Compound: PF-06256142
